# epidermolysis bullosa simplex with muscular dystrophy

Organism: Danio rerio
Source: Alliance of Genome Resources disease annotations
Evidence codes: IEA electronic annotation

An syndrome characterized by early childhood onset of progressive muscular dystrophy and blistering skin changes and that has material basis in homozygous or compound heterozygous mutation in the PLEC gene on chromosome 8q24.

Associated genes (2):
- pleca (plectin a): implicated via orthology, IEA based on PLEC (Hsa), Plec (Mmu)
- plecb (plectin b): implicated via orthology, IEA based on PLEC (Hsa), Plec (Mmu)

Identifier: DOID:0090017
Synonyms: EBS5B; EBSMD; epidermolysis bullosa simplex 5B with muscular dystrophy; epidermolysis bullosa simplex and limb-girdle muscular dystrophy; limb-girdle muscular dystrophy with epidermolysis bullosa simplex; MD-EBS
Parent terms: is a autosomal recessive disease; is a limb-girdle muscular dystrophy; is a syndrome; is a epidermolysis bullosa simplex
